congenital disorder of glycosylation Iu
Xenopus laevis, Alliance of Genome Resources disease annotations

A congenital disorder of glycosylation I that is characterized by respiratory distress and severe hypotonia at birth, severe global developmental delay, early-onset intractable seizures, myopathic fascies with craniofacial dysmorphism (trigonocephaly/progressive microcephaly, low anterior hairline, arched eyebrows, hypotelorism, strabismus, small nose, prominent philtrum, thin upper lip, high-arched palate, micrognathia, malocclusion), severe, congenital flexion joint contractures and elevated serum creatine kinase levels and has material basis in homozygous or compound heterozygous mutation in the DPM2 gene on chromosome 9q34.

Identifier: DOID:0080571
Synonyms: CDG1U; CDG IU; CDGIU; congenital disorder of glycosylation 1u; congenital disorder of glycosylation type 1U; congenital disorder of glycosylation, type Iu
Parent terms: is a congenital disorder of glycosylation type I; is a autosomal recessive disease
Evidence codes: IEA electronic annotation

Associated genes (2):
- dpm2.L (dolichyl-phosphate mannosyltransferase polypeptide 2, regulatory subunit L homeolog): implicated via orthology, IEA based on DPM2 (Hsa)
- dpm2.S (dolichyl-phosphate mannosyltransferase polypeptide 2, regulatory subunit S homeolog): implicated via orthology, IEA based on DPM2 (Hsa)
